(2E,6E)-farnesyl diphosphate synthase activity
Macaca mulatta, Gene Ontology annotations

Catalysis of the reaction: (2E)-geranyl diphosphate + isopentenyl diphosphate = (2E,6E)-farnesyl diphosphate + diphosphate.

Identifier: GO:0004337
Synonyms: farnesyl diphosphate synthase activity; farnesyl pyrophosphate synthetase activity; farnesyl-diphosphate synthase activity; geranyltranstransferase activity
Parent terms: is a prenyl diphosphate synthase activity
Aspect: molecular function
Evidence codes: IBA biological aspect of ancestor; IEA electronic annotation

Genes annotated directly (3):
- A0A1D5QBT1: enables, IBA; IEA
- FDPS (farnesyl diphosphate synthase): enables, IEA; IBA
- GGPS1 (geranylgeranyl diphosphate synthase 1): enables, IEA
